Organism: Homo sapiens
Source: Harmonizome dataset GeneRIF Biological Term Annotations
Set type: biological term
Association: gene-biological term associations from literature-supported statements describing functions of genes
Measurement: association by literature curation

Genes (17):
ADAR, ADI1, AKT1, BIRC5, BRCA2, CASP3, CDKN1A, DOK7, DUSP6, FADD, IGFBP3, MUSK, NANOG, NFE2L1, PTBP1, SENP2, XPO1

Set: nes
nestin. This gene encodes a member of the intermediate filament protein family and is expressed primarily in nerve cells. [provided by RefSeq, Sep 2011] (NCBI Entrez Gene Database, 10763)
